Organism: Homo sapiens
Source: Enrichr library CCLE Proteomics 2020
Set type: proteins with high abundance in a cell line or tissue by mass spectrometry
Resource: https://portals.broadinstitute.org/ccle

Genes (567):
AASS, ABCD4, ACACB, ACAD11, ACBD4, ACLY, ACOT1, ACOT7, ACSL3, ACSS2, ACTL6B, ADSL, AEBP2, AFG1L, AGMO, AKAP6, AKT1S1, ALG6, ALKBH6, AMDHD2, AMPD2, ANGPTL2, ANKRD16, ANKRD44, ANKRD52,
ANKRD54, ANKS1A, ANKZF1, AP1S2, APBB1, APOBEC3C, ARHGAP31, ARHGAP6, ARHGEF11, ARHGEF18, ARHGEF40, ARMCX3, ARSA, ARV1, ARX, ASCC2, ASCC3, ASPNAT, ATG3, ATG4D, ATM, ATOX1, AUP1, B4GALT6, BAALC,
BCAP29, BCHE, BICD1, BICDL1, BIRC6, BNC2, BOP1, BRCA2, C2orf72, C8orf76, CAD, CBR1, CC2D1A, CC2D1B, CCRL2, CD37, CD63, CDC37, CDC42EP3, CDH12, CDK6, CENPM, CERS1, CGA, CHPT1,
CHST12, CLASP1, CLCN4, CLCN5, CLUH, CMTM5, CNP, CNTNAP2, CNTNAP3B, COASY, COL19A1, COL22A1, COL6A5, CPLANE1, CPVL, CRACR2A, CSAD, CSDE1, CT45A1, CT45A5, CTHRC1, CTU1, CTU2, CYP27A1, CYTH3,
DDX1, DDX31, DDX4, DDX49, DDX56, DERL2, DES, DESI1, DHDDS, DHX36, DHX57, DIPK1B, DOCK10, DPH1, DPYSL4, DSTYK, DUS3L, DYNC2H1, ECM1, EEF1A1, EEF2, EEF2K, EFR3B, EHBP1, EIF1AX,
EIF2AK4, EIF2B1, EIF2B3, EIF3B, EIF3I, EIF3L, EIF4A1, EIF5A, ELAC2, EMILIN1, ENO1, EOGT, EPDR1, EPHA3, EPHA5, EPHB1, ERCC4, FABP7, FAHD2A, FAHD2B, FAM133A, FAM194C, FAM89A, FANCB, FARP2,
FARSA, FARSB, FASTKD4, FASTKD5, FCHSD1, FCRLA, FGFRL1, FGG, FHL2, FHL3, FKBP10, FKBP11, FKBP14, FKBP9, FLT1, FMNL3, FOLH1, FRMD3, FRMD5, FYRD1, GAB2, GALNT11, GALT, GAPDHS, GAS7,
GGA1, GGCX, GLB1L3, GLMP, GLUD2, GNG2, GNG7, GNPDA1, GNPTAB, GNS, GPNMB, GRPEL1, GSN, GSS, GTPBP10, GYG1, GYS1, HCCS, hCG 1988162, HEATR1, HECTD3, HELZ, HK2, HLA-DPA1, HLA-DQA1,
HPS3, HSPA12A, IER3IP1, IFT56, IFT70A, IGF2BP2, IL13RA2, IL1RAP, ILK, IPO13, IPO4, IQCE, ITGA4, ITGB3, ITIH5, JAM3, JMJD4, KANK1, KAT6B, KCMF1, KDM5C, KDM5D, KIAA0753, KLHL11, KLHL21,
KRR1, L3HYPDH, LAMA4, LDHA, LDLRAP1, LETM1, LIMK1, LIMS1, LIN28B, LIPG, LONRF2, LOXL3, LPL, LPXN, LRPAP1, LSM11, LYST, LZTR1, MAGEA1, MAGEA10, MAGEA2, MAGEA4, MAGED1, MAN1C1, MAPK8IP3,
MAT2A, MBTPS2, MDH1, MEMO1, METTL2A, METTL8, METTL9, MFAP3L, MFSD1, MGP, MIA, MICOS10, MIMS1, MKRN2, MLLT6, MMACHC, MMP16, MMRN1, MOCS1, MOSPD2, MPV17L2, MRTO4, MSN, MTHFD2, MTIF2,
MTMR6, MTOR, MTR, MTRR, MTTP, MUL1, MVB12A, MYBBP1A, MYH7, MYO10, MYO5A, NAB2, NBL1, NCK2, NCLN, NEFH, NEFM, NEMF, NES, NEURL4, NFATC2, NFATC3, NFE2L1, NFKBIE, NFX1,
NHSL1, NID1, NKX2-5, NMD3, NOL12, NPHP4, NPRL2, NSA2, NT5C3A, NTAQ1, NTM, NUS1, OAF, OLFML3, OSBPL10, OSBPL6, OSBPL9, OVCA2, P2RX7, PANK2, PARVB, PCGF1, PCM1, PCOLCE, PDE3A,
PDE6D, PDXP, PDZRN3, PES1, PEX12, PEX3, PFKM, PGGHG, PGM1, PHLDB1, PIGH, PIK3CA, PIK3R4, PINX1, PIP4P2, PITPNA, PITPNC1, PJA2, PLA2G4A, PLAT, PLCB1, PLCG1, PLEKHA4, PLEKHB1, PLEKHM3,
PLP1, PLSCR4, PLXNB3, PNPLA4, POLR1A, POLR1B, POLR1F, POLR1H, POLR2K, POLRMT, POP1, POP5, PPAN, PPM1F, PPP2CB, PPP2R2A, PREP, PREX1, PRKCD, PRKCQ, PRKD3, PRLR, PRPH, PSMC1, PSMD1,
PSMD6, PSMD8, PSME3, PSME4, PSRC1, PTCD2, PTPDC1, PTPN1, PXN, QDPR, QTRT1, QTRT2, RAB28, RAB7A, RBAK, RBMS1, RGPD2, RGS17, RHOC, RIN1, RIPK4, RIPOR1, RNF115, RNF135, RNF14,
RNF181, RNH1, ROR1, RPF1, RPL10, RPL12, RPL19, RPL22, RPL23A, RPL27, RPL28, RPL30, RPL7, RPL7L1, RPS14, RPS15, RPS16, RPS17, RPS19, RPS2, RPS24, RPS6KA3, RPS8, RRP7A, RTCB,
RTRAF, SACS, SAMD4A, SASH1, SCARF2, SCFD2, SCRN2, SDF4, SDK2, SELENON, SELENOO, SERPINA3, SERPINE2, SGCB, SH2B3, SH3KBP1, SHROOM4, SKOR1, SLC12A9, SLC23A2, SLC24A5, SLC25A11, SLC25A31, SLC25A32, SLC25A6,
SLC26A2, SLC2A13, SLC45A2, SLC6A15, SLF1, SMOX, SMPD2, SMYD4, SNAPC1, SNTB1, SNX1, SNX5, SNX8, SOD3, SORCS1, SOX10, SOX5, SOX6, SOX9, SPANXA1, SPARC, SPATA13, SPRY4, SRGAP2, SRPX,
ST3GAL5, ST3GAL6, ST6GAL1, STAT3, STK10, STK17A, STK25, SULT1A1, SWAP70, SYNE3, TADA2B, TAF1B, TAF1D, TAF8, TANC1, TBCEL, TBL2, TCAF2, TCEANC2, TDRD1, TDRD7, TEP1, THEM4, TIGAR, TIMM17A,
TIMM50, TIMMDC1, TLR9, TMEM120B, TMEM147, TMEM179B, TMEM201, TMTC2, TNIK, TRABD, TRIP4, TRIP6, TRMT1, TRMT2A, TRMU, TRPV2, TSLIG3A, TSLIG3C, TSR1, TTBK1, TTC21B, TTC27, TTF2, TTI2, TTL,
TTPAL, TWF2, UBASH3B, UBE4B, UBR4, UGP2, UPP1, USP19, USP28, USP51, UTP3, UTP4, UTP6, UVRAG, VARS1, VAT1, VIM, VKORC1, WDCP, WDR59, WWTR1, YKT6, YTHDC2, ZC3H7A, ZCCHC17,
ZCCHC24, ZMAT3, ZMYND19, ZNF16, ZNF484, ZNF561, ZNF562, ZNF587, ZNF622, ZNF654, ZNF658, ZNF724, ZNF800, ZNF816, ZNFX1, ZNHIT2, ZNHIT6

Gene list: UACC62 SKIN TenPx21
